# Zfp872 (zinc finger protein 872)

Organism: Mus musculus
Source: DoRothEA, low-confidence levels D and E
Confidence scale: A (highest, curated) to E (lowest, predicted from motifs or co-expression)

Confidence E, positive mode of regulation (158):
1110004F10Rik, 4833420G17Rik, 5730455P16Rik, Aasdhppt, Abhd10, Actr10, Actr6, Akap10, Anapc10, Anapc16, Api5, Arfip1, Arl14ep, Asf1a, Bag4, Bbs4, Bend5, Bex4, Bex6, Cdc23, Cdkn1b, Cdkn2aip, Cgrrf1, Cln5, Cnot10,
Commd2, Coq5, Cpne3, Crbn, Crnkl1, Dclre1a, Dcp1b, Dnajc19, Dph5, Dus4l, Ecd, Efcab6, Eif3e, Elmod2, Esco1, Etaa1, Fam161b, Fam185a, Fbxl4, Fbxo8, Gemin2, Gin1, Gprasp2, Gtf2a1, Gtpbp10,
Gzf1, H1f0, H3f3b, Hmgb2, Hnrnpc, Ice2, Ift46, Ift74, Impact, Irak1bp1, Kansl2, Kat7, Kbtbd3, Kbtbd6, Kbtbd7, Klhl9, Lamtor3, Lta4h, Mat2b, Mbip, Mblac2, Mcm9, Med29, Med7, Mettl15,
Mettl18, Mettl23, Mgme1, Mrfap1, Nkap, Nkapd1, Oard1, Ociad1, Orc3, Orc5, Oxr1, Pdik1l, Pex12, Pex13, Pibf1, Poc5, Polr2m, Pot1a, Pot1b, Prepl, Prpsap2, R3hcc1l, Rbbp4, Rbm43, Rcn2,
Rest, Rhbdd1, Riok2, Rmi1, Rmnd1, Rspry1, Sdhd, Sec22a, Setdb2, Sfr1, Sp3, Styx, Supt20, Taf9b, Tasp1, Tcf12, Terf1, Tgds, Tmem128, Tmem209, Tmem260, Tmem68, Trappc11, Trmt5, Tsnax,
Umad1, Usp1, Vezt, Vma22, Wdr48, Wdr5b, Wdsub1, Xpo1, Zbtb14, Zcchc7, Zfand1, Zfp180, Zfp280d, Zfp322a, Zfp37, Zfp422, Zfp59, Zfp60, Zfp607a, Zfp607b, Zfp62, Zfp626, Zfp78, Zfp791, Zfp850,
Zfp961, Zfy1, Zfy2, Zkscan7, Zmym4, Znhit3, Zscan12, Zscan21
